NONMMUG014613
Mus musculus, miEAA, NPInter mature

microRNAs (3):
mmu-miR-140-5p, mmu-miR-22-3p, mmu-miR-876-5p
